Organism: Rattus norvegicus
Source: Gene Ontology annotations
Aspect: molecular function
Evidence codes: IBA biological aspect of ancestor; IDA direct assay; IMP mutant phenotype; ISO sequence orthology; ISS sequence or structural similarity

Genes annotated directly (4):
- Ar: enables, IMP PMID:2341409; ISS; ISO
- Shbg (sex hormone binding globulin): enables, IBA
- Slc39a9 (solute carrier family 39, member 9): enables, IMP PMID:35625396; ISS; ISO
- Tspo (translocator protein): enables, IDA PMID:8918981

GO term: androgen binding
Binding to an androgen, a male sex hormone.
Identifier: GO:0005497
Parent terms: is a hormone binding
